# postsynaptic specialization membrane

Organism: Homo sapiens
Source: Harmonizome dataset GO Cellular Component Annotations 2023
Set type: cellular component
Association: gene-cellular component associations from curated gene annotations
Measurement: association by literature curation

Genes (39):
- ATP2B2 (ATPase plasma membrane Ca2+ transporting 2)
- CACNG2 (calcium voltage-gated channel auxiliary subunit gamma 2)
- CACNG3 (calcium voltage-gated channel auxiliary subunit gamma 3)
- CACNG4 (calcium voltage-gated channel auxiliary subunit gamma 4)
- CACNG5 (calcium voltage-gated channel auxiliary subunit gamma 5)
- CACNG7 (calcium voltage-gated channel auxiliary subunit gamma 7)
- CACNG8 (calcium voltage-gated channel auxiliary subunit gamma 8)
- DAGLA (diacylglycerol lipase alpha)
- DLG1 (discs large MAGUK scaffold protein 1)
- DLG2 (discs large MAGUK scaffold protein 2)
- DLG3 (discs large MAGUK scaffold protein 3)
- DLG4 (discs large MAGUK scaffold protein 4)
- GRIA1 (glutamate ionotropic receptor AMPA type subunit 1)
- GRIA2 (glutamate ionotropic receptor AMPA type subunit 2)
- GRIA3 (glutamate ionotropic receptor AMPA type subunit 3)
- GRIA4 (glutamate ionotropic receptor AMPA type subunit 4)
- GRID1 (glutamate ionotropic receptor delta type subunit 1)
- GRID2 (glutamate ionotropic receptor delta type subunit 2)
- GRIK1 (glutamate ionotropic receptor kainate type subunit 1)
- GRIK2 (glutamate ionotropic receptor kainate type subunit 2)
- GRIK3 (glutamate ionotropic receptor kainate type subunit 3)
- GRIK4 (glutamate ionotropic receptor kainate type subunit 4)
- GRIK5 (glutamate ionotropic receptor kainate type subunit 5)
- GRIN2A (glutamate ionotropic receptor NMDA type subunit 2A)
- GRIN2B (glutamate ionotropic receptor NMDA type subunit 2B)
- GRIN2C (glutamate ionotropic receptor NMDA type subunit 2C)
- GRIN2D (glutamate ionotropic receptor NMDA type subunit 2D)
- GRIN3A (glutamate ionotropic receptor NMDA type subunit 3A)
- GRIN3B (glutamate ionotropic receptor NMDA type subunit 3B)
- GRM1 (glutamate metabotropic receptor 1)
- GRM5 (glutamate metabotropic receptor 5)
- LRRTM1 (leucine rich repeat transmembrane neuronal 1)
- LRRTM2 (leucine rich repeat transmembrane neuronal 2)
- NETO1 (neuropilin and tolloid like 1)
- NLGN1 (neuroligin 1)
- PLPPR4 (phospholipid phosphatase related 4)
- PTPRS (protein tyrosine phosphatase receptor type S)
- SLITRK3 (SLIT and NTRK like family member 3)
- SYNDIG1 (synapse differentiation inducing 1)

Link: http://amigo.geneontology.org/amigo/term/GO:0099634
